Organism: Sus scrofa
Source: Gene Ontology annotations
Aspect: biological process
Evidence codes: IEA electronic annotation

Genes annotated directly (1):
- APOE (apolipoprotein E): involved in, IEA

GO term: positive regulation of lipid transport across blood-brain barrier
Any process that activates or increases the frequency, rate or extent of lipid transport across blood-brain barrier.
Identifier: GO:1903002
Synonyms: positive regulation of lipid transport across blood brain barrier; up regulation of lipid transport across blood brain barrier; up-regulation of lipid transport across blood brain barrier; upregulation of lipid transport across blood brain barrier
Parent terms: is a positive regulation of lipid transport; is a positive regulation of transport across blood-brain barrier; is a regulation of lipid transport across blood-brain barrier
Regulates: positively regulates lipid transport across blood-brain barrier
